# Niemann-Pick disease

Organism: Drosophila melanogaster
Source: Alliance of Genome Resources disease annotations
Evidence codes: IEA electronic annotation

A sphingoliidosis characterized by the accumulation of the lipid sphingomyelin in lysosomes in cells.

Associated genes (9):
- Npc2d (Niemann-Pick type C-2d): implicated via orthology, IEA based on NPC2 (Hsa)
- Npc2a (Niemann-Pick type C-2a): implicated, CEA (Npc2a<unspecified>|Npc2b<unspecified>) PMID:17804599 | implicated via orthology, IEA based on NPC2 (Hsa), Npc2 (Mmu)
- Npc2h (Niemann-Pick type C-2h): implicated via orthology, IEA based on NPC2 (Hsa)
- Npc1b (Niemann-Pick type C-1b): implicated via orthology, IEA based on NCR1 (Sce), Npc1 (Mmu), ncr-1 (Cel)
- Npc2c (Niemann-Pick type C-2c): implicated via orthology, IEA based on NPC2 (Hsa), Npc2 (Mmu)
- CG3376 (uncharacterized protein): implicated via orthology, IEA based on Smpd1 (Mmu); IEA based on SMPD1 (Hsa)
- Npc2g (Niemann-Pick type C-2g): implicated via orthology, IEA based on NPC2 (Hsa), Npc2 (Mmu)
- Npc2b (Niemann-Pick type C-2b): implicated, CEA (Npc2a<unspecified>|Npc2b<unspecified>) PMID:17804599 | implicated via orthology, IEA based on NPC2 (Hsa), Npc2 (Mmu)
- Npc1a (Niemann-Pick type C-1a): implicated, CEA (P{KK101077}unspecified) PMID:27326933; CEA (Npc1a<2>|P{UAS-NPC1.YFP}unspecified) PMID:16221727; CEA (Npc1a<1>) PMID:16221727; 2 more | implicated via orthology, IEA based on NCR1 (Sce), Npc1 (Mmu), ncr-1 (Cel), ncr-2 (Cel)

Identifier: DOID:14504
Synonyms: lipoid histiocytosis; Niemann Pick diseases; sphingomyelinase deficiencies; sphingomyelinase deficiency; sphingomyelinase deficiency disease; sphingomyelin lipidosis
Parent terms: is a sphingolipidosis; is a non-Langerhans-cell histiocytosis
Child terms with annotated genes: Niemann-Pick disease type A (1); Niemann-Pick disease type B (1); Niemann-Pick disease type C1 (2); Niemann-Pick disease type C2 (6)
